Organism: Xenopus tropicalis
Source: Alliance of Genome Resources disease annotations
Evidence codes: IEA electronic annotation

Associated genes (24):
- tap2 (transporter 2, ATP-binding cassette, sub-family B (MDR/TAP)): implicated via orthology, IEA based on TAP2 (Hsa)
- tbxa2r (thromboxane A2 receptor): implicated via orthology, IEA based on TBXA2R (Hsa)
- LOC116406716 (transporter 2, ATP binding cassette subfamily B member): implicated via orthology, IEA based on TAP2 (Hsa)
- alox5 (arachidonate 5-lipoxygenase): implicated via orthology, IEA based on ALOX5 (Hsa)
- LOC100494615 (ovomucoid): implicated via orthology, IEA based on SPINK5 (Hsa)
- ptger2 (prostaglandin E receptor 2): implicated via orthology, IEA based on PTGER2 (Hsa)
- cacng6 (calcium channel, voltage-dependent, gamma subunit 6): implicated via orthology, IEA based on CACNG6 (Hsa)
- hsp70 (heat shock 70kDa protein): implicated via orthology, IEA based on HSPA1B (Hsa)
- ltc4s (leukotriene C4 synthase, gene 1): implicated via orthology, IEA based on LTC4S (Hsa)
- ltc4s.2 (leukotriene C4 synthase, gene 2): implicated via orthology, IEA based on LTC4S (Hsa)
- hspa1b (heat shock protein family A (Hsp70) member 1B): implicated via orthology, IEA based on HSPA1B (Hsa)
- ptger3 (prostaglandin E receptor 3): implicated via orthology, IEA based on PTGER3 (Hsa)
- cysltr1 (cysteinyl leukotriene receptor 1): marker via orthology, IEA based on CYSLTR1 (Hsa)
- ptgdr (prostaglandin D2 receptor (DP)): implicated via orthology, IEA based on PTGDR (Hsa)
- ptger4 (prostaglandin E receptor 4): marker via orthology, IEA based on PTGER4 (Hsa)
- ptgs2 (prostaglandin-endoperoxide synthase 2): marker via orthology, IEA based on PTGS2 (Hsa)
- fancc (FA complementation group C): implicated via orthology, IEA based on FANCC (Hsa)
- hspa1l (heat shock protein family A (Hsp70) member 1 like): implicated via orthology, IEA based on HSPA1B (Hsa)
- tbx21 (T-box 21): implicated via orthology, IEA based on TBX21 (Hsa)
- ptgir (prostaglandin I2 receptor): implicated via orthology, IEA based on PTGIR (Hsa)
- ccr2 (chemokine (C-C motif) receptor 2): marker via orthology, IEA based on CCR3 (Hsa)
- mhc2-dab (major histocompatibility complex, class II, DA beta): implicated via orthology, IEA based on HLA-DQB1 (Hsa), HLA-DRB1 (Hsa), HLA-DRB3 (Hsa), HLA-DRB4 (Hs
- mhc2-daa (major histocompatibility complex, class II, DA alpha): implicated via orthology, IEA based on HLA-DQA1 (Hsa)
- ptgfr (prostaglandin F receptor (FP)): implicated via orthology, IEA based on PTGFR (Hsa)

Further genes annotated to more specific terms (1):
nos2

Disease: aspirin-induced respiratory disease
An intrinsic asthma that is characterized by severe and prolonged airway obstruction after the ingestion of aspirin or other non-steroidal anti-inflammatory drugs.
Identifier: DOID:0080822
Synonyms: AERD; aspirin exacerbated respiratory disease; aspirin-induced asthma; Aspirin Induced Asthmas; Aspirin Induced Asthma Syndrome; Aspirin-Induced Asthma Syndromes
Parent terms: is a drug allergy; is a intrinsic asthma
Child terms with annotated genes: asthma, nasal polyps, and aspirin intolerance (3)
